cytoplasmic vesicle membrane
Canis lupus familiaris, Gene Ontology annotations

The lipid bilayer surrounding a cytoplasmic vesicle.

Identifier: GO:0030659
Parent terms: is a vesicle membrane; part of cytoplasmic vesicle
Child terms with annotated genes: inner acrosomal membrane (4); outer acrosomal membrane (3); endosome membrane (374); transport vesicle membrane (153); Golgi-associated vesicle membrane (40); coated vesicle membrane (94); endocytic vesicle membrane (58); secretory granule membrane (52); pigment granule membrane (19); rod photoreceptor disc membrane (3)
Aspect: cellular component
Further genes annotated only to more specific terms: 577
Evidence codes: IBA biological aspect of ancestor; IEA electronic annotation; ISS sequence or structural similarity

Genes annotated directly (8):
- SLC2A4 (solute carrier family 2 member 4): located in, ISS
- TRARG1 (trafficking regulator of GLUT4 (SLC2A4) 1): is active in, IBA
- ZDHHC20 (zinc finger DHHC-type palmitoyltransferase 20): is active in, IEA
- SPIRE2 (spire type actin nucleation factor 2): is active in, IBA | located in, IEA
- AQP2 (aquaporin 2): located in, IEA; ISS
- SCNN1B (sodium channel epithelial 1 subunit beta): located in, IEA; ISS
- SPIRE1 (spire type actin nucleation factor 1): is active in, IBA | located in, IEA
- FZD6 (frizzled class receptor 6): located in, IEA; ISS

Genes annotated directly: located in, IEA (114):
TYRP1, ECE2, VAMP4, AP3S2, FLRT1, PKD2, HTT, KCNQ1, RAB39B, SMAGP, TNK2, BAIAP2L2, GDE1, ATP6AP1, LAMP5, RAP2A, SLC30A3, CLTB, GRIN2A, APPL2, GPER1, CLTC, CYB561D2, NMNAT2, MREG,
ATP8A1, AP3S1, SYT11, ENTPD7, RAB4B, A0A8I3N0A1, NCSTN, FER1L5, DISP3, RAP2B, RAB8B, GPR18, ZPLD1, CLIC4, SNX9, HIP1R, WHAMM, LAMP3, TOR1A, LOC100686869, AP1G2, ABCA12, CADPS2, VAMP5, NSG2,
JMY, SPPL2A, SLC30A1, ATP6AP1L, LOC119868747, SLC39A13, HIP1, SLC32A1, AQP11, ZNRF2, SCAMP1, ANXA1, AQP6, MARCHF3, CALY, KIFC3, RAP2C, SNX33, MARCHF1, ANKRD27, TMEM67, RAB14, TAOK2, SNX17, SORT1,
NDE1, NSG1, SH3KBP1, ZDHHC17, RAB10, CADPS, PACSIN1, FMN2, AP3M1, CLTCL1, AP1S1, YKT6, C2CD5, ARHGAP21, RAB39A, RAB4A, APPBP2, A0A8I3NNM4, AP3M2, CAMKV, SYT4, GABRA2, BACE1, SLC12A2, VOPP1,
CLTA, MYOF, RAB11FIP3, TBC1D24, DYSF, TRIM72, ZDHHC13, MARCHF8, AP1S2, SNX22, PACSIN2, SNX18, SNX24, SORCS2

Genes annotated directly: located in, ISS; IEA (5):
PDE6D RAB11A RAB13 RAB21 RAB9A
